sialylation
Homo sapiens, Harmonizome dataset GeneRIF Biological Term Annotations

The covalent attachment of sialic acid to a substrate molecule. (Gene Ontology, GO_0097503)

Set type: biological term
Association: gene-biological term associations from literature-supported statements describing functions of genes
Measurement: association by literature curation

Genes (37):
AHSG ANGPTL4 BACE1 BDKRB2 CADM1 CD209 CD9 CDH1 EGFR ERBB2 ERBB3 F2RL1 FAS FCER2 FCGR1A GNE ITGB1 KCNH2 KLK3 LGALS1 MUC1 PAEP PRG4 PROM1 SFTPA2
SLC35A1 ST3GAL1 ST3GAL3 ST3GAL4 ST3GAL5 ST6GAL1 ST6GALNAC2 ST8SIA4 TF TLR4 TNFRSF1A VWF
